# positive regulation of hydrolase activity

Organism: Escherichia coli K-12
Source: Gene Ontology annotations
Aspect: biological process
Evidence codes: IDA direct assay

Any process that activates or increases the frequency, rate or extent of hydrolase activity, the catalysis of the hydrolysis of various bonds.

Genes annotated directly (1):
- actS (amidase activator): acts upstream of or within, IDA PMID:33660879

Further genes annotated to more specific terms (1):
- yihI (Der GTPase-activating protein YihI)

Identifier: GO:0051345
Synonyms: hydrolase activator; up regulation of hydrolase activity; up-regulation of hydrolase activity; upregulation of hydrolase activity
Parent terms: is a positive regulation of catalytic activity; is a regulation of hydrolase activity
Child terms with annotated genes: positive regulation of GTPase activity (1)
